MYL6 (Homo sapiens): relations recorded in curated interaction databases

MYL6 interacts with AAR2 (BioGRID) [PMID 28515276]; ACBD5 (BioGRID) [PMID 34079125]; ACE2 (BioGRID) [PMID 36057605]; ACO2 (BioGRID) [PMID 27684187]; ACTB (IntAct) [PMID 15047060]; ACTC1 (BioGRID) [PMID 30890647]; ADAMTS12 (IntAct/BioGRID) [PMID 25416956, 31515488]; AGR2 (IntAct/BioGRID) [PMID 30575818, 32296183]; AHCY (IntAct) [PMID 28877994]; AHCYL1 (BioGRID) [PMID 26344197]; AHNAK (BioGRID) [PMID 26344197]; AIFM1 (BioGRID) [PMID 34079125]; ANLN (IntAct/BioGRID) [PMID 26496610, 31586073]; ANXA1 (IntAct) [PMID 15047060]; ANXA2 (IntAct) [PMID 15047060]; ANXA6 (IntAct) [PMID 15047060]; AR (BioGRID) [PMID 32814769]; ARL6 (BioGRID) [PMID 35844135]; ARNT (BioGRID) [PMID 27684187]; ARRB1 (IntAct/BioGRID) [PMID 17620599]; ARRB2 (IntAct/BioGRID) [PMID 17620599]; ATF2 (IntAct) [PMID 22304920]; ATG16L1 (BioGRID) [PMID 37689310]; ATP5F1A (IntAct) [PMID 15047060]; ATP5F1B (BioGRID) [PMID 22939629].
MYL6 interacts with AURKB (BioGRID) [PMID 31586073]; BAP1 (BioGRID) [PMID 35446349]; BECN1 (IntAct) [PMID 20562859]; BIRC3 (BioGRID) [PMID 30948266]; BOD1L1 (IntAct/BioGRID) [PMID 26496610]; BRD4 (BioGRID) [PMID 31239290]; BSG (BioGRID) [PMID 28117675]; BTF3 (BioGRID) [PMID 33644029]; CALM1 (BioGRID) [PMID 27173435, 35271311]; CALM2 (IntAct/BioGRID) [PMID 27173435, 35271311]; CALM3 (BioGRID) [PMID 27173435, 35271311]; CAPZB (BioGRID) [PMID 35271311]; CBL (BioGRID) [PMID 36470425]; CBX4 (IntAct/BioGRID) [PMID 26496610]; CCNF (BioGRID) [PMID 33729478, 36114006]; CD177 (IntAct) [PMID 21193407]; CD4 (IntAct) [PMID 15047060]; CDC42 (BioGRID) [PMID 33961781, 35271311]; CDK2 (BioGRID) [PMID 21319273]; CDK5RAP2 (IntAct) [PMID 35709258]; CDK7 (BioGRID) [PMID 36042349]; CDK9 (BioGRID) [PMID 26209609]; CEP63 (IntAct) [PMID 35709258]; CFTR (IntAct/BioGRID) [PMID 26618866, 29924966, 36012204]; CHD3 (BioGRID) [PMID 28977666].
MYL6 interacts with CHD4 (BioGRID) [PMID 28977666]; CHMP4B (BioGRID) [PMID 31586073]; CHMP4C (BioGRID) [PMID 31586073]; CHUK (IntAct) [PMID 14743216]; CIT (BioGRID) [PMID 31586073]; CTBP1 (IntAct) [PMID 31041561]; CTCF (BioGRID) [PMID 30459231]; CTNNB1 (BioGRID) [PMID 27684187]; CTTN (IntAct) [PMID 28877994]; CUL1 (BioGRID) [PMID 21145461]; CUL3 (BioGRID) [PMID 35563538]; CUL9 (BioGRID) [PMID 31343991]; CYC1 (BioGRID) [PMID 26344197]; DCAF4L2 (BioGRID) [PMID 27158335]; DDIT4L (IntAct) [PMID 32296183]; DDRGK1 (BioGRID) [PMID 32807901]; DDX39B (BioGRID) [PMID 27684187]; DDX3X (IntAct) [PMID 15047060]; DDX5 (IntAct) [PMID 15047060]; DES (BioGRID) [PMID 22939629]; DET1 (BioGRID) [PMID 37689310]; DHRS2 (IntAct) [PMID 15047060]; DISC1 (IntAct/BioGRID) [PMID 29961565]; DNAJB9 (IntAct/BioGRID/HPRD) [PMID 16169070]; DOT1L (BioGRID) [PMID 35850772].
MYL6 interacts with DPF2 (BioGRID) [PMID 28533407]; DPP4 (BioGRID) [PMID 34709727]; DUX4 (IntAct/BioGRID) [PMID 26816005]; ECT2 (BioGRID) [PMID 31586073]; EEF1B2 (IntAct) [PMID 15047060]; EFTUD2 (BioGRID) [PMID 28515276]; EIF1B (IntAct) [PMID 17353931]; EIF3B (IntAct) [PMID 15047060]; EIF3C (IntAct) [PMID 15047060]; EIF3D (IntAct) [PMID 15047060]; EIF3E (IntAct) [PMID 15047060]; EIF3I (IntAct) [PMID 15047060]; EIF3K (IntAct) [PMID 15047060]; EIF3M (IntAct) [PMID 15047060]; EIF4A2 (IntAct) [PMID 15047060]; EIF6 (IntAct) [PMID 17353931]; ENO1 (IntAct) [PMID 15047060]; ESR1 (IntAct/BioGRID) [PMID 20308691, 21182205, 21217774]; ESR2 (IntAct/BioGRID) [PMID 21182203, 29509190]; EWSR1 (IntAct/BioGRID/HPRD) [PMID 16189514]; EZH2 (BioGRID) [PMID 27634302, 36517590]; FAM210A (BioGRID) [PMID 26472760]; FANCD2 (BioGRID) [PMID 31180492]; FARSB (IntAct) [PMID 15047060]; FAS (BioGRID) [PMID 34917906].
MYL6 interacts with FBP1 (BioGRID) [PMID 32041737]; FBXW7 (BioGRID) [PMID 33658012]; FBXW8 (BioGRID) [PMID 31343991]; FGD5 (BioGRID) [PMID 33762435]; FHIP1B (IntAct/BioGRID) [PMID 34882091]; FN1 (IntAct/BioGRID) [PMID 19738201]; FOLR1 (BioGRID) [PMID 34185411]; FXR1 (BioGRID) [PMID 35194031]; FZR1 (BioGRID) [PMID 33306668]; GABARAPL1 (IntAct) [PMID 20562859]; GAPDH (IntAct) [PMID 15047060]; GAS2L3 (IntAct) [PMID 32296183]; GLP1R (BioGRID) [PMID 23864651]; GNAI2 (IntAct) [PMID 15047060]; GNB2 (BioGRID) [PMID 37689310]; GRB2 (IntAct) [PMID 12577067]; GRIPAP1 (BioGRID) [PMID 22863883]; GSK3B (IntAct/BioGRID) [PMID 30824926]; H2BC10 (IntAct) [PMID 15047060]; H2BC4 (IntAct) [PMID 15047060]; H2BC6 (IntAct) [PMID 15047060]; H2BC7 (IntAct) [PMID 15047060]; H2BC8 (IntAct) [PMID 15047060]; H4C1 (BioGRID) [PMID 30804502]; H4C11 (BioGRID) [PMID 30804502].
MYL6 interacts with H4C12 (BioGRID) [PMID 30804502]; H4C13 (BioGRID) [PMID 30804502]; H4C14 (BioGRID) [PMID 30804502]; H4C15 (BioGRID) [PMID 30804502]; H4C16 (BioGRID) [PMID 30804502]; H4C2 (BioGRID) [PMID 30804502]; H4C3 (BioGRID) [PMID 30804502]; H4C4 (BioGRID) [PMID 30804502]; H4C5 (BioGRID) [PMID 30804502]; H4C6 (BioGRID) [PMID 30804502]; H4C8 (BioGRID) [PMID 30804502]; H4C9 (BioGRID) [PMID 30804502]; HDAC6 (BioGRID) [PMID 26643866, 35676659]; HEXIM1 (BioGRID) [PMID 29845934]; HLA-B (IntAct) [PMID 17353931]; HMGB2 (IntAct/BioGRID) [PMID 31694235]; HNF4A (BIND) [PMID 14988562]; HNRNPA1 (IntAct) [PMID 15047060]; HNRNPA2B1 (IntAct) [PMID 15047060]; HNRNPD (IntAct) [PMID 15047060]; HNRNPH1 (IntAct) [PMID 15047060]; HOOK1 (BioGRID) [PMID 28718761]; HOOK3 (BioGRID) [PMID 28718761]; HSD17B10 (BioGRID) [PMID 26344197]; HSP90AA1 (IntAct) [PMID 15047060].
MYL6 interacts with HSP90AB1 (IntAct/BioGRID) [PMID 15047060, 22939629]; HSPA5 (BioGRID) [PMID 36042349]; HSPA8 (IntAct) [PMID 15047060]; HSPD1 (IntAct) [PMID 15047060]; IFITM3 (BioGRID) [PMID 34709727]; IGF2BP3 (BioGRID) [PMID 35031058]; IKBKE (IntAct) [PMID 14743216, 17353931]; IKBKG (IntAct) [PMID 14743216]; INS (BioGRID) [PMID 32457219]; INSIG1 (BioGRID) [PMID 32322062]; IPO4 (BioGRID) [PMID 35831314]; IQGAP1 (IntAct/BioGRID) [PMID 26496610, 27684187, 28514442, 33961781, 35271311]; IQGAP2 (BioGRID) [PMID 33961781]; IQGAP3 (IntAct/BioGRID) [PMID 28514442, 33961781]; ISG15 (BioGRID) [PMID 33024031]; ITGA4 (BioGRID) [PMID 22623428]; JUN (IntAct) [PMID 25609649]; JUP (BioGRID) [PMID 27684187]; KBTBD4 (BioGRID) [PMID 33417871]; KIF14 (BioGRID) [PMID 31586073]; KIF20A (BioGRID) [PMID 31586073]; KIF23 (BioGRID) [PMID 31586073]; KPNB1 (IntAct) [PMID 15047060]; KRAS (BioGRID) [PMID 27684187]; L1TD1 (IntAct) [PMID 25702638].
MYL6 interacts with LAMTOR1 (BioGRID) [PMID 34079125]; LARP7 (BioGRID) [PMID 29845934]; LCK (IntAct) [PMID 15047060]; LGALS3 (BioGRID) [PMID 24755837]; LGALS9 (BioGRID) [PMID 31995728]; LIMA1 (IntAct/BioGRID) [PMID 28514442]; LOXL2 (BioGRID) [PMID 31409639]; LRPPRC (IntAct) [PMID 15047060]; LRRC31 (BioGRID) [PMID 33005030]; LRRK2 (IntAct/BioGRID) [PMID 20876399, 24725412, 31046837]; MAP3K3 (IntAct) [PMID 14743216]; MAPT (IntAct) [PMID 35063084]; MCM2 (BioGRID) [PMID 25963833]; MEPCE (BioGRID) [PMID 29845934]; METTL14 (IntAct/BioGRID) [PMID 29507755]; MLH1 (IntAct/BioGRID) [PMID 20706999]; MME (IntAct) [PMID 15047060]; MMGT1 (BioGRID) [PMID 27342126]; MOB4 (IntAct/BioGRID) [PMID 16169070]; MYC (BioGRID) [PMID 35013218, 36424410]; MYH10 (IntAct/BioGRID) [PMID 24981860, 28514442, 33961781, 35271311]; MYH11 (IntAct/BioGRID) [PMID 26496610, 33961781]; MYH14 (IntAct/BioGRID) [PMID 22863883, 28514442, 33961781]; MYH9 (IntAct/BioGRID) [PMID 22863883, 22939629, 26496610, 33961781, 35271311, 35831314]; MYL12A (IntAct/BioGRID) [PMID 15047060, 22863883, 35271311, 35831314].
MYL6 interacts with MYL12B (BioGRID) [PMID 24981860, 33961781, 35271311]; MYL6B (IntAct/BioGRID) [PMID 22939629, 28514442, 33961781, 35271311]; MYL9 (BioGRID) [PMID 35271311]; MYLK (BioGRID) [PMID 36736316]; MYO18A (IntAct/BioGRID) [PMID 26496610, 28514442, 33961781, 35271311]; MYO19 (IntAct/BioGRID) [PMID 26496610]; MYO9B (BioGRID) [PMID 35271311]; NAA40 (BioGRID) [PMID 33916271]; NAPA (IntAct) [PMID 28877994]; NAPG (IntAct) [PMID 28877994]; NCAPD3 (IntAct) [PMID 29028794]; NCL (IntAct) [PMID 15047060]; NEK4 (IntAct/BioGRID) [PMID 25798074]; NINL (BioGRID) [PMID 26485645]; NPM1 (IntAct) [PMID 15047060]; NR2C2 (BioGRID) [PMID 30463901]; NUDCD2 (BioGRID) [PMID 32665550]; NUDT21 (IntAct/BioGRID/HPRD) [PMID 16189514, 31515488, 32296183]; NUPR1 (BioGRID) [PMID 32780723]; OCRL (IntAct) [PMID 25107275]; OPTN (BioGRID) [PMID 33545068]; PAN2 (BioGRID) [PMID 23398456]; PARD3 (BioGRID) [PMID 33961781]; PCDH7 (BioGRID) [PMID 36762613]; PDLIM7 (IntAct/BioGRID) [PMID 26496610].
MYL6 interacts with PHB1 (IntAct) [PMID 15047060]; PHGDH (IntAct/BioGRID) [PMID 26344197, 28877994]; PIAS1 (BioGRID) [PMID 34537242]; PIH1D1 (BioGRID) [PMID 28515276]; PINX1 (IntAct) [PMID 17353931]; PKHD1 (BioGRID) [PMID 33961781]; PLEKHA4 (BioGRID) [PMID 31091453]; PLEKHA7 (IntAct) [PMID 28877994]; PPP1CB (IntAct) [PMID 15545284]; PPP1CC (BioGRID) [PMID 30344098]; PPP1R9A (IntAct/BioGRID) [PMID 28514442]; PPP2R2B (IntAct) [PMID 19156129]; PPT1 (BioGRID) [PMID 26217791]; PRC1 (BioGRID) [PMID 31586073]; PRKAB2 (IntAct) [PMID 24625528]; PRKN (BioGRID) [PMID 35256949]; PRNP (IntAct/BioGRID) [PMID 29791485]; PSMA1 (BioGRID) [PMID 35831314]; PTBP3 (IntAct) [PMID 22575643]; PTCH1 (BioGRID) [PMID 26885983]; PXN (BIND) [PMID 15163412]; RAB2A (BioGRID) [PMID 26344197]; RAC1 (IntAct/BioGRID) [PMID 27173435, 35271311]; RACK1 (IntAct) [PMID 15047060]; RAD21 (BioGRID) [PMID 35831314].
MYL6 interacts with RAF1 (BioGRID) [PMID 36244648]; RAN (IntAct) [PMID 15047060]; RANBP1 (IntAct/BioGRID) [PMID 28514442]; RBX1 (BioGRID) [PMID 30349055]; RCN1 (BioGRID) [PMID 26344197]; RECQL4 (BioGRID) [PMID 29229926]; REXO2 (BioGRID) [PMID 26344197]; RHOB (BioGRID) [PMID 34079125]; RIN3 (IntAct) [PMID 32552912]; RIPK3 (IntAct) [PMID 14743216]; RNF113A (BioGRID) [PMID 35819319]; RNF181 (BioGRID) [PMID 29511261]; RNF38 (BioGRID) [PMID 35568845]; RPL11 (IntAct) [PMID 15047060]; RPL18 (IntAct) [PMID 15047060]; RPL22 (IntAct) [PMID 15047060]; RPL7 (IntAct) [PMID 15047060]; RPL7A (IntAct) [PMID 15047060]; RPLP0 (IntAct) [PMID 15047060]; RPLP1 (IntAct) [PMID 15047060]; RPN1 (IntAct) [PMID 28877994]; RPRD1B (IntAct) [PMID 28877994]; RPS10 (IntAct) [PMID 15047060]; RPS12 (IntAct) [PMID 15047060]; RPS13 (IntAct) [PMID 15047060].
MYL6 interacts with RPS18 (IntAct) [PMID 15047060]; RPS19 (IntAct) [PMID 15047060]; RPS24 (IntAct) [PMID 15047060]; RPS3A (IntAct) [PMID 15047060]; RPS4X (IntAct) [PMID 15047060]; RPS7 (IntAct) [PMID 15047060]; RPS8 (IntAct) [PMID 15047060]; RPS9 (IntAct) [PMID 15047060]; RPSA (IntAct) [PMID 15047060, 28877994]; RRBP1 (IntAct) [PMID 28877994]; RSPRY1 (IntAct) [PMID 28877994]; RUFY1 (BioGRID) [PMID 36282215]; SAFB (IntAct) [PMID 28877994]; SDC4 (IntAct) [PMID 28877994]; SEC13 (IntAct) [PMID 28877994]; SEC23A (IntAct) [PMID 28877994]; SEC23B (IntAct) [PMID 28877994]; SEC24C (IntAct) [PMID 28877994]; SEH1L (IntAct) [PMID 28877994]; SEMA7A (IntAct) [PMID 28877994]; SENP2 (BioGRID) [PMID 29969578]; SEPHS1 (IntAct) [PMID 28877994]; SEPTIN2 (IntAct) [PMID 28877994]; SEPTIN7 (IntAct) [PMID 28877994]; SERPINH1 (IntAct) [PMID 28877994].
MYL6 interacts with SET (IntAct) [PMID 28877994]; SETD1A (IntAct) [PMID 28877994]; SETD7 (IntAct/BioGRID) [PMID 24981860]; SF1 (IntAct) [PMID 28877994]; SFPQ (IntAct) [PMID 28877994]; SGF29 (IntAct) [PMID 28877994]; SGTA (IntAct) [PMID 28877994]; SH3GL1 (IntAct) [PMID 28877994]; SH3KBP1 (IntAct) [PMID 28877994]; SHKBP1 (IntAct) [PMID 28877994]; SIK2 (BioGRID) [PMID 33947818]; SIPA1L3 (IntAct) [PMID 28877994]; SLBP (IntAct) [PMID 28877994]; SLC25A13 (HPRD) [PMID 16169070]; SLFN11 (BioGRID) [PMID 33863777]; SMARCA2 (BioGRID) [PMID 31753913]; SMN1 (IntAct) [PMID 28877994]; SMN2 (IntAct) [PMID 28877994]; SMTN (IntAct) [PMID 28877994]; SNRNP40 (BioGRID) [PMID 37689310]; SNRNP70 (IntAct/BioGRID) [PMID 28877994, 29802200]; SNW1 (IntAct) [PMID 28877994]; SNX9 (IntAct) [PMID 28877994]; SORBS1 (IntAct) [PMID 28877994]; SORBS2 (IntAct) [PMID 28877994].
MYL6 interacts with SPINT1 (IntAct) [PMID 28877994]; SPRTN (BioGRID) [PMID 33567341]; SPTAN1 (IntAct) [PMID 28877994]; SPTBN1 (IntAct) [PMID 28877994]; SQSTM1 (IntAct) [PMID 28877994]; SRBD1 (BioGRID) [PMID 33961781]; SRC (IntAct) [PMID 28877994]; SRRM2 (IntAct/BioGRID) [PMID 16159877, 28877994]; SRRT (IntAct) [PMID 28877994]; SSR1 (IntAct) [PMID 28877994]; SSRP1 (IntAct) [PMID 15047060]; STMN1 (BioGRID) [PMID 26344197]; STOML2 (IntAct) [PMID 28877994]; STON2 (IntAct) [PMID 28877994]; SUZ12 (BioGRID) [PMID 24457600, 27634302]; TAF6 (BioGRID) [PMID 35831314]; TBX3 (BioGRID) [PMID 27684187]; TES (BioGRID) [PMID 28378594]; TET2 (BioGRID) [PMID 29735542]; TFCP2 (BioGRID) [PMID 31501420]; TNF (BioGRID) [PMID 27545878]; TNFRSF1A (IntAct) [PMID 14743216]; TNPO1 (IntAct) [PMID 15047060]; TOLLIP (BioGRID) [PMID 33545068]; TOMM70 (IntAct) [PMID 32838362].
MYL6 interacts with TPM2 (BioGRID) [PMID 26344197]; TPPP2 (BioGRID) [PMID 33961781]; TPT1 (IntAct) [PMID 27607350]; TRAPPC8 (BioGRID) [PMID 33961781]; TRIM24 (IntAct/BioGRID) [PMID 24981860]; TRIM25 (IntAct/BioGRID) [PMID 22810585, 29117863]; TRIM31 (BioGRID) [PMID 34650049]; TRIM37 (BioGRID) [PMID 33194618]; TRIM67 (BioGRID) [PMID 36215168]; TSGA10 (BioGRID) [PMID 20797700]; TSPYL6 (IntAct/BioGRID) [PMID 24981860]; TUBA1A (IntAct) [PMID 15047060]; TUBB (IntAct) [PMID 15047060]; UBB (IntAct) [PMID 15047060]; UBE2M (BioGRID) [PMID 28581483]; UBR5 (BioGRID) [PMID 33777788]; UFL1 (BioGRID) [PMID 32807901]; USP11 (BioGRID) [PMID 36490346]; USP18 (IntAct/BioGRID) [PMID 19615732]; USP45 (IntAct/BioGRID) [PMID 19615732]; USP46 (BioGRID) [PMID 19615732]; VCAM1 (IntAct/BioGRID) [PMID 19738201, 22623428]; VCL (BIND) [PMID 15163412]; VDAC1 (IntAct) [PMID 15047060]; VDAC2 (IntAct) [PMID 15047060].
MYL6 interacts with VDAC3 (IntAct) [PMID 15047060]; VHL (IntAct) [PMID 17353931]; VIM (IntAct) [PMID 15047060]; VIRMA (BioGRID) [PMID 29507755]; WDR5 (BioGRID) [PMID 33022573, 35831314]; WDR77 (BioGRID) [PMID 28977470]; WIPF1 (BioGRID) [PMID 35831314]; WWP2 (BioGRID) [PMID 31048545]; YAP1 (BioGRID) [PMID 31501420]; YBX1 (IntAct) [PMID 15047060]; ZBTB18 (IntAct) [PMID 35800763]; ZFP36L2 (BioGRID) [PMID 29449217]; ZRANB1 (BioGRID) [PMID 35944360].
MYL6 is in a complex with ACTA2 (CORUM) [PMID 16606694]; MYH9 (CORUM) [PMID 16606694]; MYL12A (CORUM) [PMID 16606694]; WAS (CORUM) [PMID 16606694]; WIPF1 (CORUM) [PMID 16606694].